nuclear exosome (RNase complex)
Dictyostelium discoideum, Gene Ontology annotations

A ribonuclease complex that has 3-prime to 5-prime processive and distributive hydrolytic exoribonuclease activity and endoribonuclease activity, producing 5-prime-phosphomonoesters. Participates in a multitude of cellular RNA processing and degradation events preventing nuclear export and/or translation of aberrant RNAs. Restricted to processing linear and circular single-stranded RNAs (ssRNA) only. RNAs with complex secondary structures may have to be unwound or pre-processed by co-factors prior to entering the complex, esp if the 3-prime end is structured.

Identifier: GO:0000176
Synonyms: eukaryotic exosome multienzyme ribonuclease complex; nuclear exosome (ribonuclease complex); nuclear exosome multienzyme ribonuclease complex
Parent terms: is a exosome (RNase complex); is a nuclear protein-containing complex; part of nuclear lumen
Aspect: cellular component
Evidence codes: IBA biological aspect of ancestor; IEA electronic annotation; ISS sequence or structural similarity

Genes annotated directly (4):
- DDB_G0268186 (hypothetical protein): part of, IEA
- DDB_G0293614 (hypothetical protein): part of, ISS; IBA; IEA
- exosc10 (3'-5' exonuclease): part of, IEA; IBA
- nvl (AAA ATPase domain-containing protein): colocalizes with, ISS

Genes annotated directly: part of, IBA (9):
- DDB_G0292692 (hypothetical protein)
- DDB_G0276783 (hypothetical protein)
- DDB_G0291310 (hypothetical protein)
- DDB_G0291328 (hypothetical protein)
- DDB_G0280251 (hypothetical protein)
- DDB_G0285377 (hypothetical protein)
- DDB_G0271396 (hypothetical protein)
- DDB_G0284053 (hypothetical protein)
- DDB_G0271100 (hypothetical protein)
